Organism: Homo sapiens
Source: Harmonizome dataset ENCODE Transcription Factor Binding Site Profiles (part 3 of 3)
Set type: transcription factor binding site profile
Association: gene-transcription factor binding site profile associations by binding of transcription factor near transcription start site of gene in cell line
Measurement: transcription factor DNA-binding by ChIP-seq

Genes, continued:
UNKL, FRG1, AQP3, RDH13, EOMES, CDH24, CYP1B1, RPL10L, VPS13A, KCNJ11, FMOD, DCTN2, CHP1, OR51I2, BBS10, CAPN7, CASD1, COA1, DAPK2, LINC00612, GNAI3, NCCRP1, ATAD2, KLK10, NXN,
RBM4, DROSHA, FRAS1, HELQ, EMSY, OXR1, XPR1, MDM2, ARPC3, MAPK14, THAP9, ARRB1, MARCHF2, ASGR1, PAX2, PMPCB, KLHL35, RAD51C, TECPR2, GJB2, MIR4647, MIR4253, SMYD5, ZPBP, TMEM41A,
MRPL23, NUP210P1, SLC35A1, ABTB2, SRGAP1, SLC52A3, MIF4GD, ZNHIT1, MTHFD1L, PPP1R3B, KAT2B, TRAPPC6A, TIPARP-AS1, DCAF17, LIMD1, RAB18, KLF8, ELOVL4, NPHP3-AS1, PRELP, STMP1, EML3, ELMO1, DNAAF9, FOXS1,
ANKIB1, FGF13, EIF2B5, MARCHF3, LOC440028, SDHAP3, LOC153684, C12orf57, MIR1238, PPP1R9B, MZT2A, SNORD104, CDC42BPA, KIF9, ZNF341, PABPC1L, FAM78A, ADCK5, QRFP, PRRC2C, PLPP6, CDH15, RNF150, ADM5, MIR762,
P2RY13, ATP6V0E2, MIR1245B, FLJ42627, TLE1, AJAP1, ANKLE1, CNPY2, CALCOCO2, KLC3, MEAF6, EXD3, ZNF703, CD1B, MGA, SMG7, IFT46, PRKAG1, AGBL3, SLC9A4, INTS2, ACSL3, APMAP, NOTUM, PYGO2,
CEP350, ABCA2, ANKRD2, CD83, MAPK8IP3, NPFF, SIDT1, LINC00518, C8orf34, RICTOR, CORO7, RETREG3, MIR124-3, PAQR4, ARL3, ABCB8, TFAP4, CLEC14A, CDC37, TNFAIP3, DCAF5, SMPD4, MSRB1, LOC100132352, RAB32,
MAP3K3, IGFLR1, H2AC21, PIERCE1, ACOT11, SH3BGR, CCBE1, CBX4, SACM1L, DCLRE1B, QSER1, ADISSP, CBR4, CAPN1, LOC100270804, ELP1, RABAC1, VWC2L, CTDSPL2, SNTA1, NAA38, MAN1C1, MRGPRX4, KIF27, DOK2,
LOC100131496, BTG2, INPP5E, JAG1, RTTN, PEDS1, MAMLD1, NIP7, CCDC178, CPLANE2, TP53INP1, THBD, CNOT4, COMMD2, WAPL, GCFC2, MYLIP, FLRT2, DOP1A, FBXO16, TPST1, USF2, FTSJ3, CEACAM6, CRKL,
SLC39A1, ESRP1, RUSC2, CD209, GMIP, RGS3, IFNB1, TBL1X, LINC02902, HPRT1, TAFA3, ERICH6, STT3B, BAG1, PRSS48, ATG13, VPS18, IRF1, IRAG1-AS1, EID2B, RHOF, MIR3935, CSRNP1, RBM4B, LOC730102,
SRSF8, RSKR, CHCT1, KLHDC8B, AAA1, LEO1, GLUD2, BANF1, ARPC5, HINT1, SLC48A1, BRD8, TDRKH, RIT1, RBBP9, ARV1, GLB1L2, ZDHHC8, NRBP1, MIR365A, STAU1, GRIN3B, ASL, MOGS, ZNF268,
MAN2A1, TMEM106B, ATP5MK, GALNT7, PRNT, ZNF616, SAXO5, H1-10-AS1, CDRT15P3, ERC2, DCTN6, CRIM1, SUPT3H, ABT1, MIR4633, A2ML1, FRA10AC1, BCO2, POLR3E, HLA-E, USP12, KGD4, CREBRF, BICDL3P, CLASP2,
GNPTAB, ZNF544, HCN1, EEF1AKMT2, ESYT1, DDHD1, DDIT4, ILDR1, HIBADH, COL27A1, SSX2IP, ABCC1, ZNF324, PSMD9, ELFN2, WDR88, CYSTM1, SPTSSB, POLR1D, PAK1, TLCD1, PTPRA, DNMT3A, SGPP1, DDX27,
NHS, CWC27, FAM156A, NAA20, TREX1, ANKRD13B, TCF12, ECEL1P2, CHDH, PMVK, PRKCA, PPP5C, IGFBP3, YJEFN3, ZNF41, CKLF-CMTM1, SMIM3, LINC00526, RAB33B, CCL13, LINC02210, FUZ, ANAPC1, FBL, SLC17A5,
KCNIP2, HAPLN3, NEK5, GPS2, BNIP2, GGT8P, DNAJA4, HOXB6, PRMT6, DYNC2H1, MIR2277, MIR602, BMPR1B, MIR942, TMSB15A, PCNA, CEP162, RCOR2, CEP95, PEX26, IRAK4, TEC, CCDC117, COX15, PCDHGA8,
UGT2B17, OR3A1, MIR3201, DCTN1, IL6, EPC1, GALNT13, UBE2W, LRRC37A3, AHSG, CCDC6, BRPF1, DHFR, M6PR, LOC93432, KHK, ASIC1, LAMC1, ZNF808, ARL6IP6, ZHX1, SHC3, TRAPPC3, TCF7L1, SIAH2,
SCNM1, CHRM1, IGF1, MIR668, MTF1, TRAF4, CAPN13, SPATA2L, TRA2B, ITGB3, CABLES2, ADPGK, MIR646HG, DCDC1, CSHL1, COL12A1, ANXA11, NEK1, HSPB9, GCLM, FLJ44511, ANXA4, BAZ1B, BCL6B, WNT11,
MYOM3, ABCD4, ARMC12, SEMA3G, SNRPD3, MATN2, MEX3B, ARFGEF2, SNORD50B, GJD3, SNORA80B, FERMT2, DNAAF1, STX16-NPEPL1, TMEM231, SLC9A8, TRAPPC2L, GPR37, MRPS11, CILP, CACNG7, MED11, KIF22, ZNRD2, GPKOW,
CNKSR1, PCDH12, PSRC1, DOCK5, ERMN, HIPK1, FLVCR2, MIR4686, TBCC, VPS9D1, CD160, LOC253044, LOC91450, SULF2, SLC15A4, CSRP2, RBFA, ULBP3, HOXA10, CBLL1, GJB5, DPYSL5, MYL12A, DENND1C, KMT2E,
TPM4, HNRNPDL, ALKBH4, UROC1, LOC648691, PRLR, DNAJC22, DUSP5, ADCY6, ZNF473CR, PRMT3, AP1S2, TIGD2, TMPRSS2, PTPN13, NFKB1, C3orf36, PIN1, ANKRD63, TRIM59, ARHGEF12, TAF5, NR1H3, MYO1H, MAT2A,
AQR, RIDA, CHMP4C, SFTPA1, PARL, FAT1, NRBF2, KHDC1, LTB4R2, CLEC12B, ADCK1, HIF1A, MIR4529, DRD1, FCN3, LOC100133286, RNF141, OIP5, PRDM8, KCNA2, RNF7, PCSK6, SLC22A17, EMID1, MTFP1,
GTF2H2C_2, MPPED2, SNRPC, PTDSS2, CASTOR3P, PLA2G7, SNORA14A, ALKBH6, ZSCAN20, UGT2B15, C2orf81, TTC36, AAMDC, MAOA, PPA1, EPCIP-AS1, MAP4K2, OR4S1, MTNAP1, LYPD6B, DET1, ANO5, HPS6, WDR97, ZFP91-CNTF,
PLA2G4D, ZNF398, SEC14L1, SLC30A1, CD38, ADAMTSL5, WIF1, ZNF761, TUBB2A, PRDX5, ZFAND2B, FABP6, MOB1A, CCDC148, KLHDC9, ITPR3, NUB1, RETREG2, ANXA2R, ESRP2, LOC100652770, EXO1, INTS7, GOLGA1, ADAMTS9,
DPY19L1, CCDC149, ADAMTS3, BACC1, CETN3, CASP8, AMER1, C11orf52, DMAC2L, KEAP1, C6orf89, MND1, MBD2, POU2F3, DYNLL1, TRAF1, IL12A, LZTR1, RAP2C, PRPF4, ECE2, PCDHB4, PHF7, DDX60, SIPA1,
ABCA15P, TOX4, UVRAG, HMOX2, PFKM, CPSF1, IL6R, PRP4K, LOC643542, MROH8, WDR33, BCL7C, S100A10, DZIP3, SEMA3E, TLR3, ACTL8, SUGP1, ANKRD52, KCNK15, ZBTB6, MIR3194, BICD1, CDK3, PRDM6,
GINM1, RGPD8, RYR3, SPECC1, MMP11, HNRNPU, MIR369, NOL10, HS1BP3, CCDC85A, PPAT, GLIPR1L2, C22orf31, C1orf210, ERO1A, INTS3, SH3PXD2A, SRSF1, MZT2B, METTL21A, CIITA, PTPRCAP, CCDC47, TNIP3, SCN8A,
MAP3K6, SMYD3, HARBI1, SPDL1, FGFBP3, CXXC1, SLC26A2, PHLPP1, SEMA4C, PTGS2, PPIL6, PTK6, MON1A, LINC02875, ZNF585B, FAM13A, LINC00254, TRIM33, MIR3654, RHOQ, TM7SF2, TBC1D10A, ALG9, AP3M1, ADPRM,
TSLIG3C, ANP32E, CMSS1, PILRA, LYSMD1, TLL2, MED23, PCDHB9, LOC100287846, ARRB2, BCL2L12, LOC100505622, RAB21, ELAVL4, TAB1, CCR1, TEAD2, BHLHE40, TMC5, LBX2, HBQ1, NPBWR1, GPR39, SELL, RNASEH2C,
PARD6B, SCG2, PIK3IP1, PRKCG, VCL, TLCD3B, MON1B, CFL1, PINX1, SBDS, FAM171A2, IFNW1, PHF11, MESD, ANGPT1, RBM18, TTC27, ARCN1, KCTD12, GSTA4, RRAGA, RAVER2, PEX5, HMGCLL1, STRADB,
APBA2, GABRA5, SMIM13, PRMT1, VWA5B2, PSTK, FAR1, GRIN2A, TCHP, PGBD2, IL17REL, LSG1, PLGRKT, MAP2K7, KCNV1, BLOC1S5, TMEM31, MCAM, CCS, PIP5KL1, MIR23AHG, ALDH7A1, APRT, CIAO2A, CFLAR,
ZBTB8A, ETFDH, PDZD7, LETMD1, MRPL30, PTMA, RELL2, MLLT1, BDNF, MTERF1, KCND2, GGCT, IQGAP2, MIR618, CAD, SPINT2, ZNF276, FOXD2, KCNS3, CNIH1, RASIP1, ZNF7, PELI3, NUCKS1, BRD3OS,
ACTL10, RFFL, EFR3B, DCLK2, ELOVL7, KCNG3, NME3, CLIC4, GLCCI1, GBX1, NUP37, BPIFB1, ABCC10, TIMM44, ARHGEF2, UBR5, BRAT1, WFDC10A, CASP2, TTLL6, SCN9A, PDSS2, CRABP2, CXCL12, SF3A3,
MIR136, ATL3, ZNF718, ANKRD33, MSI1, SLURP1, CELF3, MIR17, NDUFB3, POU2F1, IREB2, FKBP10, SNAR-E, CDK9, PARP1, PSENEN, GIT1, MIR24-2, RASSF5, MAPT, LEMD1, C20orf96, PCDHB3, HDHD5, TNIK,
BAIAP2L1, GDPD3, CDC14A, TXNRD2, ANXA2P2, CCND1, PDIA6, IMMP2L, ROCK1, MIR3651, JADE3, RNF207, TTLL11, MIR345, STK26, FIG4, CCT7, CFAP77, DIP2A, PUS7L, BCAM, MARCHF5, LYRM7, EPGN, BACE2,
SPICE1, COX6C, ST8SIA1, TPD52L2, CAPN10, SOFU1, ADK, ALG5, DACH2, LPXN, CLDN7, SP9, UQCRQ, MDP1, RTBDN, HES3, MAZ, EIF2B2, NECTIN1, AZGP1P1, PSMD1, PRADC1, STK39, OGFR, KRT18,
ZEB1, UCK1, TMCO4, DYRK3, ZNF554, IMP4, NR2F1, TFF1, MINK1, MIR937, MIR4322, NRDE2, LLGL2, YPEL2, U2AF2, PCDHA4, FIGN, MIR635, ATP6V1D, ZBTB21, GPD1, DALRD3, DENR, LPGAT1, MARCHF9,
ANKRD18A, NR2C2AP, ESR1, TRPC3, EFCAB13, MCFD2, PBXIP1, BRAP, NFKBIL1, DHPS, OR4N5, TBC1D9, RAC3, MACIR, MIR548Q, DHRS7, MGC72080, DOC2GP, PSG8, NUS1, ZNF317, CDR2L, ARID2, FAM89B, SAXO6,
SCAMP3, MRGPRG, CDON, ELMO2, PRDM1, NCOA2, FAM133B, NOL11, PODNL1, NFKBIA, B4GALNT1, ZNF555, FUT2BP, PEX1, GFER, PRR14, ANKRD13C-DT, EPHA7, GMPPA, H4C13, NPC2, GSTZ1, C11orf86, SLC4A9, KCND1,
IL19, ATP8B2, TMEM216, YOD1, ARL2-SNX15, N4BP2, DYNLL2, LIMK2, CHRNA7, UBXN4, USP51, GOLGA5, SEPHS2, POPDC1, CSMD3, PPIA, PMM2, KMT2D, LRRC10B, CDC73, CDYL2, CMKLR1, LMNB1, ARHGAP26, TMEM132A,
PSEN2, SLC2A10, FCHSD2, H3C6, ARG2, DCTPP1, RUFY2, IFT38, SAA3P, TBC1D24, ZNF692, DPP8, TSC22D4, MIR1915, HOXA10-HOXA9, ZCCHC18, CCT6A3P, RTN4, ELAPOR1, OTOR, DOCK6, MIR101-1, ADCY2, TAS2R38, PCNAP1,
OTULIN, AVIL, TAF6L, ZNF34, WFDC6, MBNL3, TMEM60, OSTF1, DCAF15, SLC16A6, USP1, LRRC58, UBALD1, PNRC2, FAM227B, ZNF611, IER2, ZNF541, MRPL4, THOC5, ELFN1, SCRN2, SNORA50C, LINC01551, FKBP3,
RBCK1, CLDN3, USB1, PER3, TGFB1, SH2B2, UTP25, MARCHF7, IGFBP5, IRAK2, LKAAEAR1, MIR3128, RGS7BP, PARP6, MRRF, CADPS, GSTP1, ETFB, IRAK1BP1, NSFL1C, GBA1, RSU1, CACNA1H, FAM222A, RBM48,
MTMR11, COQ5, LCA5L, ZMYM2, USP3, FAM171B, HGSNAT, CSF3, LOC339593, P4HA2, TTYH2, GDE1, H2BC21, MC3R, TLR10, KIF21A, OPTN, LINC02870, ALG10, TMEM106C, SLC22A23, TPD52L1, DLL4, PSG1, BAZ2A,
RAB24, PPP6C, TGFB2, ATP6V0D2, VIRMA, SLC38A10, NIPAL3, MED29, LTBP1, HTR1A, FXN, SEPT5-GP1BB, CLU, TNFRSF14, AJM1, RNF139, STAT1, THEM4, ORAI3, NCOA5, TRABD2A, TECPR1, SEMA4B, WWC1, MFF,
ADRA1D, ENKD1, BAMBI, KLF16, BZW1, RMDN1, SNHG20, ITGA9, NOXA1, ESYT2, INSRR, ZFP14, ARHGAP29, LINC00482, SNX10, TMEM267, MIR4266, GAPVD1, RBM19, PPM1H, RTN4R, USP46, IAH1, BRS3, COQ10B,
TMEM144, MGARP, ZNF433, MEGF8, BRI3BP, SGCE, NCOR2, SCFD1, EGFLAM, GOLM1, GMPS, NFATC2, SIK2, KIAA0513, ADGRG3, ZNF367, FABP5, LOXHD1, NPR3, PCDHB12, GK5, IFIH1, ARAP1, KRTAP7-1, SNRPE,
MTFMT, ASRGL1, PLA2G2A, SNORA71D, NOCT, NR4A1, NAPEPLD, PAPOLA, NSA2, TMEM161A, NMUR1, MIR3960, KIAA0825, PTPRE, EPDR1, MAGEH1, RPL35, POLA1, ECI1, PSG6, CFAP276, AFMID, SLC39A11, AGT, PPP1R9A,
MEIG1, FLOT2, H2BC8, C16orf95, DEFB132, MINPP1, HLA-DRB6, KIF20A, DGKH, KHDRBS3, ODR4, CASKIN1, PHLDB1, CCN1, TOR1AIP1, LINC00652, ODAD1, MIR3074, SLITRK6, RNF41, SLC60A1, LRCH3, SCAF8, PHTF2, LRP5L,
ZHX1-C8orf76, PCIF1, SLC27A4, MATN4, PAPPA, SLC25A15, TMEM209, GJC3, KIF26B, ITGB8, ESCO1, LOC100505478, PLEKHG2, NWD2, PMS2P4, MIER1, ZNF511, SUN5, MIR4782, GLRA2, RRBP1, THRAP3, GLP2R, SETD3, AKAP1,
VIT, C3orf52, LATS2, NCKAP1, RCAN2, MARCKSL1, UBE4B, SS18L1, CREBZF, POMT2, KITLG, CTBP2, MIR24-1, SNAR-G1, USP2, SLC25A17, RHOG, JUP, NDUFB7, DBP, EBF2, ASB9P1, MRGPRG-AS1, PSMA1, NECAB2,
RASGRP2, HYCC2, FNTB, HIPK3, ABHD14A, MIR1252, TM4SF20, BDKRB1, DNAAF3, DCLK3, JAG2, RNU11, ATF7IP, BCAS4, LMBR1, HIBCH, SAAL1, SPAG9, PSMC4, EPN3, DZIP1L, CMPK1, SNX21, ACSS2, MTRES1,
PSMD11, IL17D, WARS1, DRD3, AGBL5, POLR1F, FAAH2, MIS18BP1, CDK5RAP1, EIF4EBP1, GTF2F2, H3C3, CDC37L1, RPL18A, SH3GL1, TRAPPC9, TCEA2, LOC286189, UBE2L6, MYC, DGAT1, PDRG1, LDB1, ATP1A1, RAB13,
FTSJ1, ARHGAP19-SLIT1, NTMT1, SLC25A18, DNAAF2, C21orf58, AP4B1, MBOAT4, GUSBP1, RIN2, TMBIM4, MRGBP, TRA2A, SLC28A2, ZNF462, RAB8A, SRP54, SLC35E2A, RTKN, ZNF440, PTPRJ, C1QBP, CITED4, RBM38, JMJD6,
ABCB10, LOC284950, PSTPIP2, IGF2, ZNF527, PYGB, TPX2, RHOV, CACNB2, CRH, ODAD3, FGFR4, LMBR1L, DDX41, PACS1, ZNF48, WASHC4, POLR3A, NHSL2, STARD13, DISP3, P3H2, SLC2A3, JPH1, UBQLN1,
SH2B1, FAM110C, RBM15, TMEM97, NFE2L2, MYSM1, WDR62, FAM241B, SLC16A11, BTF3, LRP10, CYTL1, GPR3, LOC100506474, NCOA3, MAVS, WDR25, RAB14, EHD3, MAST4, LCN8, IL17RB, ACAT1, C15orf40, KAT5,
NR1D2, MMP10, LINC03040, STRA8, CSDE1, RBMS3, MRPL51, WWTR1-AS1, TTC22, MCL1, NIT1, LOH12CR2, ST13P4, ZNF384, RNF144A, ZNF140, RNLS, SVIP, MIR3130-2, MIR3198-2, CENPF, PPL, MIR3925, CACHD1, WRNIP1,
LINC00111, SERTAD2, PTMS, CYP46A1, RPS19BP1, MYO1F, LOC339568, CCND3, ZDHHC13, LOC554223, SPNS1, DNER, MIR4666A, CARMIL2, WDR45, MIR1322, ERBIN, PCDHA8, MYRF, ATN1, GLMN, PPID, COL14A1, QRICH1, NUDT7,
CDKN3, FKBP5, DIAPH2, TCN2, OR2B11, RABEP2, KIT, MORC4, STARD3NL, TTC33, TMC7, BAG2, PCDHB7, MCM3AP-AS1, ITGB5, UQCRC1, BICDL2, APOE, ANKRD34A, COG2, UBAC1, SLC25A48, DLG4, JAGN1, ATRNL1,
DCLRE1C, CAV1, AASDHPPT, DNASE1, MIR3529, E2F5, LYPD1, TMEM80, ZNF251, CIART, C1QC, APLF, RBM12B-AS1, RMI1, SEPHS1, CCER1, TAF15, HMMR, STK17A, TRIM65, BOD1, MIR3609, LYSET, ISG20L2, PAFAH2,
SOST, RNF216, SOAT1, ENOX1, WNK1, BPGM, PSMF1, CD2BP2, CD6, WFDC3, C5orf34, ALOX12P2, CDC34, TTC19, TTLL3, SMOC1, GJB4, PPIF, STIP1, SLC27A2, CSNK1G1, CDAN1, NCAM2, ATP5F1D, ATP12A,
FMO5, PCOTH, HABP2, CHD9, HOXC10, AMPD3, LACTB2, RTEL1-TNFRSF6B, RPL24, RNF152, CHD3, TIGD4, ERMP1, THAP10, BLID, GBE1, ATXN7L1, CDV3, SUGT1, FUT9, CFAP45, HLCS, PPM1K, NHSL3, COMTD1,
STARD10, LONRF2, SLC18B1, PAXBP1, ARMCX6, SPTB, ANKRD53, URI1, TMED3, METTL23, GIGYF1, NEXMIF, CALCR, SETD7, PSD3, ZNF618, PDCD1, CDC7, CA13, AGA, GCLC, PRAG1, TUBBP5, SMTN, SPRING1,
RAD54B, PPIB, LRRK1, H4C3, RAPGEF6, SNRPF, SLMO2-ATP5E, GATA3, DDX47, FASTKD4, TTF1, INPP4B, KYNU, CPEB1, FRMD3, HYCC1, ZNF584, CHAC1, ABHD3, BEST4, POMK, IDE, SNORD35A, TOR2A, DRAXIN,
STAG2, SLC2A8, TNR, STING1, C7orf57, CCT6A2P, GRN, PTPRK, UGP2, BLVRB, ATP5MG, B3GLCT, SNORA70, EYA3, PRAME, MIR412, ZNF768, AKR7A2P1, SLC13A2, METTL25B, ARHGAP27, SDK1, ZBTB45, CTTNBP2NL, ZC3HC1,
NDUFA8, ALCAM, DLEC1, PRPF18, FAM184A, ACTB, SEC24B, TLR2, ENOSF1, BCL2L1, THAP6, COPS8, C12orf56, MAN1A1, NYAP1, FMNL2, EXOG, PDE9A, SGF29, LOC440600, DMXL2, SMAD1, TBX3, PCDHA7, HILPDA,
OSBPL8, SLC25A10, SLC30A9, WFDC9, UBE2Q1, WDR75, GLI1, COPZ2, MIR526A1, ATP1B1, TMEM14C, ALDH5A1, SFI1, KCNJ18, SULT1A2, ZNF843, RASD1, DHRS4-AS1, IGFBP6, RBM39, OVCA2, MPV17L2, CDC50B, ZNF302, NANOS2,
GLOD5, ZNF607, CACYBP, WDR20, PHKG1, GPR35, MIR3130-1, ZNRF3, PLXNC1, KIAA1549, MIR152, EFCAB10, PCOLCE2, KLRG2, ADCY5, PLXNA2, IER5, TEN1-CDK3, AIMP2, LOXL1, MIR663A, HEBP1, ZNF282, APOB, CNNM2,
SNHG9, PRSS35, CACNA1S, EZH1, NPPA-AS1, TMEM128, CORO2A, LMTK2, TRIOBP, SMAGP, CAMTA2, INSM2, TICAM2, RALB, MIR1910, PTH2R, ROR1, SAYSD1, PTPN11, APOBEC1, MIR4540, SPAG1, NIPSNAP2, SRPK3, MDC1,
CYP3A7, ZNF416, PAH, APP, GNRHR2, UQCRB, OS9, SLFNL1, SNORA6, REXO1, RXFP3, LOC154449, GPC6, DIPK2A, JAML, ELL, CELSR1, IGSF11, RPLP0, POLR2C, ZNF503-AS2, FAM76A, ZMIZ1, JAK2, TTC7A,
TMCO6, DSEL, ZNF706, NMT2, PPOX, KCNJ8, ATMIN, MACF1, KRABD5, SMPD2, MRGPRF, MIR548W, NUDT17, TH, ROBO2, BCLAF1, PFKFB4, SNORD42B, GPHA2, TRAPPC14, QTGAL, DACT3, NTHL1, TMEM82, ANO6,
RUVBL2, CREB3L1, UNC13B, TRIR, P2RX4, SRC, TMEM92, SNORA37, SFMBT2, LSMEM1, KLHL8, EFNB1, PLSCR3, F10, MXD3, SCMH1, KRT8P41, KCNF1, MIR3913-1, WDR37, CXorf58, VGLL4, MIR4672, CCDC87, TVP23A,
PARPBP, VPS8, RIOX2, RNFT2, F11R, CUX2, TFG, NOPCHAP1, CDK17, ZNF250, MIR188, NUP107, PSMB7, SMCP, ARHGAP42, TBX6, RPS6KA2, MRM2, CDK18, SLC4A2, ZHX2, SCAI, AP3B1, CHMP4A, SPSB4,
PYDC1, MTHFD2, SEPTIN7, CDC42BPG, COL1A2, GPER1, MAML3, WIPF1, NOL3, HCG11, CELSR3, DUSP18, YTHDF2, SNORA16A, GAB1, PPP3R1, ANKAR, NKX2-5, ATOSB, TMEM219, DNAJB8-AS1, SEC11A, PRKAG2, PAWR, MIPEP,
ZC2HC1A, DNAJC16, ADRA2A, TOP1P1, RDH16, MTMR4, NFKB2, NDUFV1, ZSWIM7, NXT1, SEC24B-AS1, MET, PREP, NANP, TXNDC9, MISO1, RCVRN, DGAT2, ARHGAP22, HIC1, RPS3A, GH1, LOC100132356, MAPK9, MS4A15,
CTRL, KCNJ5-AS1, KLHL12, GP2, NIBAN2, CCDC124, TSHR, CAB39L, MIR4634, ZNF572, SNORA17B, GAS1, OPN5, UBE3D, ANKRD17, CLEC11A, SURF1, CCNK, ENPP1, RAB9A, PLEC, HROB, UBA6, TUBGCP5, EIF3F,
TYW5, EVPLL, LINC02389, PSMC5, BBS5, TDP1, SPRED1, ITPRID2, BTD, D2HGDH, BICDL1, TRIM45, EVPL, TAS1R1, KCTD20, GRIK4, BRWD3, ELK4, EPHA2, UCHL3, SIX5, TMEM167B, MIR4690, FRY, TERC,
TPPP3, MAP2, VANGL1, GCG, DAAM2, ERP29, CIMAP3, TSFM, ZNF219, PRKAB1, IBA57, SNORA84, ADAM12, MIR4779, OTULINL, MLKL, RABIF, TMEM221, COQ2, PTPN9, GSE1, REV1, CDC25B, KLF1, PRDM9,
FAM32A, ZNF804A, HEXD, CDCA4, PDE3B, ERP27, SMIM12, TOMM6, TPMT, SNAI1, VSTM2L, SRD5A3, PDZD9, PCDHGA1, SCAP, SPRYD7, SEC62, RPS27L, CRACR2A, SRP9, MAP1LC3C, LOC283194, MREG, LOC100507140, PTPN18,
LOC143188, NME1-NME2, CEACAM8, GPBAR1, LRRC15, CFTR, FAM216A, DYNLRB2, PPP4R2, APOO, OR11G2, OSTC, C1R, INPP5K, VOPP1, ANTKMT, MIR3190, APLN, DESI2, LCOR, PLK2, URM1, UBE2A, TRIO, LNPEP,
CLCF1, GARIN1A, DDX46, SETDB2, RSL24D1, IL1R2, HEXIM1, MAPK3, NEK7, CADM1, CERS1, GHITM, KDELR2, KCNE1, MAN2B2, SCARNA11, THBS1, DYSF, TAF8, LAPTM4A, SELENON, MYOCD, TOX3, TMEM121B, LMOD3,
H2BC9, TLN1, ESPL1, EBPL, PDE5A, VRK3, BIRC2, SATB2, HOOK2, CRY2, GPBP1L1, AP5S1, PIGF, LINC00574, MIR2278, FAM3C, PHACTR4, MMGT1, PSMA7, ANKRD34C, ZDHHC22, HCAR1, SNAPIN, PAX5, SYT8,
RPL26, RNF24, DDX3X, CBX6, GGACT, RHNO1, TMEM134, CD300LB, BOLA3, STX16, ADAM17, FST, SEPTIN7P2, C1orf52, CHEK1, CENATAC, COQ10A, TARBP2, TAFA2, XRCC3, BIRC3, NOP10, FYB2, TGFA, CKLF,
STRIP2, SPI1, CDH3, SLC18A1, ZNF25, ANP32B, FIBCD1, PARK7, TUBG1, SFXN3, ATG2B, GAB2, MIR638, MIR4655, POLR3GL, TIAM1, GDPGP1, DDX21, C1orf50, CNOT2, CD47, PTPN7, ANAPC10, ENTPD7, KRIT1,
KCNJ3, IDH1, ZNF3, POFUT1, CENPB, PIWIL3, PRICKLE1, ZNF767P, HSP90AA1, BOD1L1, STRA6, REEP5, RPS6KA6, CCDC142, NBN, MAP3K5, HERC6, SELENOM, LOC344967, ABITRAM, MRPS33, ID2, RTL9, PNOC, CNTFR,
MPND, LOC100132111, SCNN1G, SLC39A13, SSBP1, ANKRD31, DNTTIP1, ATP8B3, FAM234A, PRMT2IP, FBXO41, ZNF595, BAG3, HCRTR1, FAM162A, ADIRF, CCDC24, ZNF627, RUFY4, RAB23, EHD2, HNRNPH3, TUBA1C, AVPR1A

Gene set: CTCF_MCF-7_hg19_9
